Organism: Rattus norvegicus
Source: Gene Ontology annotations
Aspect: biological process
Evidence codes: IMP mutant phenotype

Genes annotated directly (3):
- Acta2 (actin alpha 2, smooth muscle): involved in, IMP PMID:24204762
- Akap12 (A-kinase anchoring protein 12): involved in, IMP PMID:23925424
- Mrtfa (myocardin related transcription factor A): involved in, IMP PMID:31928221

GO term: positive regulation of hepatic stellate cell migration
Any process that increases the frequency, rate or extent of hepatic stellate cell migration.
Identifier: GO:0061870
Parent terms: is a positive regulation of fibroblast migration; is a regulation of hepatic stellate cell migration
Regulates: positively regulates hepatic stellate cell migration
